Set: Proximal Tubule Epithelial Cell Segment 1 - Kidney
Species: Homo sapiens
Database: Enrichr library HuBMAP ASCTplusB augmented 2022
Set type: marker genes of a cell type
Resource: https://hubmapconsortium.github.io/ccf-asct-reporter/

Genes (102):
A1CF, ACMSD, ACSM2A, ACSM2B, ACSM5, ACY3, AFM, AGXT2, ALDH1L1, ALDH8A1, ALDOB, ANGPTL3, ANKS4B, AQP2, AZGP1, AZGP1P1, BBOX1, BHMT, C3orf85, CALB1, CH507-152C13.3, CLCNKA, CLCNKB, CLDN8, CLRN3,
CTXN3, CUBN, CYP4A11, DAO, DDC, DIO1, DMGDH, DPYS, ENPP6, ERICH4, FABP1, FAM151A, FBP1, FCAMR, FMO1, FOLH1B, FOXI1, G6PC1, GATM, GBA3, GLYAT, GPD1, GSTA1, GSTA2, HAO2,
HMGCS2, HNF4A, HPD, KCNJ1, KNG1, MIOX, NAT8, NAT8B, NHERF4, NOX4, PAH, PCK1, PIPOX, PKLR, PLA2G12B, PLG, PRODH, PRODH2, RERGL, RNF186, RP11-397G17.1, SERPINA4, SLC10A2, SLC12A3, SLC13A1,
SLC13A2, SLC22A12, SLC22A2, SLC22A24, SLC22A6, SLC22A7, SLC22A8, SLC23A1, SLC28A1, SLC2A2, SLC34A1, SLC39A5, SLC47A2, SLC5A10, SLC5A12, SLC5A2, SLC6A19, SLC7A9, TM4SF5, TMEM174, TMEM52B, TMEM82, TMIGD1, UMOD, UPB1,
UPP2, XPNPEP2
